Set: Atypical Carcinoid Tumor
Species: Homo sapiens
Database: Harmonizome dataset DisGeNET Gene-Disease Associations
Link: https://www.disgenet.org/browser/0/1/0/C1266032
Set type: disease
Association: gene-disease associations curated from genetic association studies
Measurement: genetic association by data aggregation from genome-wide association and other genetic association studies

Genes (7):
- ALK (ALK receptor tyrosine kinase)
- PNN (pinin, desmosome associated protein)
- ESR1 (estrogen receptor 1)
- BRAF (B-Raf proto-oncogene, serine/threonine kinase)
- CALCA (calcitonin related polypeptide alpha)
- SRPX (sushi repeat containing protein X-linked)
- MEN1 (menin 1)
